Organism: Saccharomyces cerevisiae S288C
Source: Saccharomyces Genome Database phenotype annotations

Genes whose perturbation gives this phenotype (1):
- PDC1 (indolepyruvate decarboxylase 1): null, classical genetics, antimycin A is a respiration inhibitor PMID:2568187

Phenotype: fermentative growth: decreased rate (antimycin A)
Parent terms: is a fermentative growth: decreased rate
